# WNT ligand secretion is abrogated by the PORCN inhibitor LGK974

Organism: Homo sapiens
Source: Harmonizome dataset Reactome Pathways
Set type: pathway
Association: protein-pathway associations from curated pathways
Measurement: association by literature curation

Genes (26):
WNT11 WNT4 WNT5A VPS35 SNX3 WNT9A TMED5 PORCN WNT1 WNT2 WNT8A WNT5B WNT6 WNT7A WNT8B WLS WNT9B WNT7B WNT10A VPS29 WNT3A VPS26A WNT2B WNT10B WNT3
WNT16

Link: http://www.reactome.org/PathwayBrowser/#/R-HSA-5340573
